Relations of Homo sapiens C9orf163 in curated interaction databases, through Pathway Commons

C9orf163 interacts with CDK7 (BioGRID) [PMID 33961781]; CEP85 (BioGRID) [PMID 33961781]; DYRK1A (BioGRID) [PMID 33961781]; ESRP2 (BioGRID) [PMID 33961781]; ETV3 (BioGRID) [PMID 33961781]; GGPS1 (BioGRID) [PMID 33961781]; HAUS5 (BioGRID) [PMID 33961781]; HECTD3 (BioGRID) [PMID 33961781]; HELZ (BioGRID) [PMID 33961781]; HPS3 (BioGRID) [PMID 33961781]; HSPD1 (BioGRID) [PMID 33961781]; IFT140 (BioGRID) [PMID 33961781]; IQGAP3 (BioGRID) [PMID 33961781]; LRRK1 (IntAct/BioGRID) [PMID 17353931]; LTBP4 (BioGRID) [PMID 33961781]; MARCHF7 (BioGRID) [PMID 33961781]; MNAT1 (BioGRID) [PMID 33961781]; N4BP2L2 (BioGRID) [PMID 33961781]; NOTCH1 (BioGRID) [PMID 33961781]; NOTCH2 (BioGRID) [PMID 33961781]; ODAD2 (BioGRID) [PMID 33961781]; PAN3 (BioGRID) [PMID 33961781]; PEX6 (BioGRID) [PMID 33961781]; PI4KA (BioGRID) [PMID 33961781]; PITRM1 (BioGRID) [PMID 33961781].
C9orf163 interacts with POLE (BioGRID) [PMID 33961781]; PPIP5K1 (BioGRID) [PMID 33961781]; PSMA1 (BioGRID) [PMID 33961781]; PSME3 (BioGRID) [PMID 33961781]; PSME3IP1 (BioGRID) [PMID 33961781]; PSMG3 (BioGRID) [PMID 33961781]; PSMG4 (BioGRID) [PMID 33961781]; RALY (BioGRID) [PMID 33961781]; RGL3 (BioGRID) [PMID 33961781]; RICTOR (BioGRID) [PMID 33961781]; RNF31 (BioGRID) [PMID 33961781]; RSAD1 (BioGRID) [PMID 33961781]; SARDH (BioGRID) [PMID 33961781]; SAV1 (BioGRID) [PMID 33961781]; TRIM32 (BioGRID) [PMID 33961781]; TRIM65 (BioGRID) [PMID 33961781]; TUBA1A (BioGRID) [PMID 33961781]; TUBB8 (BioGRID) [PMID 33961781]; USP34 (BioGRID) [PMID 33961781]; VDAC1 (IntAct) [PMID 17353931]; VPS16 (BioGRID) [PMID 33961781]; VPS18 (BioGRID) [PMID 33961781]; ZNF195 (BioGRID) [PMID 33961781]; ZSWIM8 (BioGRID) [PMID 33961781]; ZZEF1 (BioGRID) [PMID 33961781].